# neuropeptide Y receptor binding

Organism: Canis lupus familiaris
Source: Gene Ontology annotations
Aspect: molecular function
Evidence codes: IBA biological aspect of ancestor; IEA electronic annotation; ISS sequence or structural similarity

Binding to a neuropeptide Y receptor.

Genes annotated directly (3):
- NPY (neuropeptide Y): enables, IEA
- PPY (pancreatic polypeptide): enables, IBA; IEA
- PYY (peptide YY): enables, IBA; IEA; ISS

Identifier: GO:0031841
Synonyms: NPY receptor binding
Parent terms: is a neuropeptide receptor binding
